GO term: pyrimidine nucleotide-sugar transmembrane transport
Species: Rattus norvegicus
Database: Gene Ontology annotations
Description: The process in which a pyrimidine nucleotide-sugar is transported across a membrane. Pyrimidine nucleotide-sugars are pyrimidine nucleotides in glycosidic linkage with a monosaccharide or monosaccharide derivative.
Identifier: GO:0090481
Synonyms: pyrimidine nucleotide-sugar membrane transport
Parent terms: is a nucleotide-sugar transmembrane transport
Child terms with annotated genes: CMP-N-acetylneuraminate transmembrane transport (1); UDP-glucose transmembrane transport (3); UDP-glucuronate transmembrane transport (2); UDP-N-acetylgalactosamine transmembrane transport (2); UDP-xylose transmembrane transport (1); UDP-galactose transmembrane transport (3); UDP-N-acetylglucosamine transmembrane transport (6)
Aspect: biological process
Evidence codes: IEA electronic annotation; ISO sequence orthology

Genes annotated directly (1):
- Slc35d1 (solute carrier family 35 member D1): acts upstream of or within, ISO | involved in, IEA; ISO

Genes annotated directly: involved in, IEA (5):
Slc35a3 Slc35a1 Slc35a2 Slc35a5 Slc35a4

Further genes annotated to more specific terms (7):
Slc35b1, Slc35b4, Slc35c2, Slc35d2, Slc35d3, Slc35d4, Slc35g3
